Set: UDP-N-acetylglucosamine biosynthetic process (GO:0006048)
Species: Caenorhabditis elegans
Database: WormEnrichr library GO Biological Process AutoRIF
Set type: genes linked to the term through PubMed papers that mention both

Genes (21):
- nstp-5 (UDP-galactose transporter)
- cbd-1 (Chitin-binding domain protein cbd-1)
- mbk-2 (Dual specificity tyrosine-phosphorylation-regulated kinase mbk-2)
- ogt-1 (UDP-N-acetylglucosamine--peptide N-acetylglucosaminyltransferase;protein O-GlcNAc transferase)
- gly-13 (Putative alpha-1,3-mannosyl-glycoprotein 2-beta-N-acetylglucosaminyltransferase)
- gld-1 (Female germline-specific tumor suppressor gld-1)
- rib-2 (Exostosin-like-3 homolog)
- gly-12 (Alpha-1,3-mannosyl-glycoprotein 2-beta-N-acetylglucosaminyltransferase)
- egg-1 (LDL receptor repeat-containing protein egg-1)
- lec-4 (Galectin)
- srf-3 (UDP-galactose/UDP-N-acetylglucosamine transporter srf-3)
- sqv-7 (UDP-sugar transporter sqv-7)
- gly-14 (Alpha-1,3-mannosyl-glycoprotein 2-beta-N-acetylglucosaminyltransferase)
- chs-1 (Chitin synthase chs-1)
- gfat-1 (glutamine--fructose-6-phosphate transaminase (isomerizing))
- snap-29 (Soluble NSF attachment protein 29)
- egg-3 (Protein tyrosine phosphatase-like protein egg-3)
- gly-2 (Alpha-1,6-mannosylglycoprotein 6-beta-N-acetylglucosaminyltransferase)
- egg-2 (LDL receptor repeat-containing protein egg-2)
- spe-11 (Spermatocyte protein spe-11)
- nstp-4 (UDP-N-acetylglucosamine/UDP-N-acetylgalactosaminetransporter nstp-4)
